Organism: Homo sapiens
Source: Enrichr library PheWeb 2019
Set type: genes mapped to variants associated with a trait
Resource: http://pheweb.sph.umich.edu/

Genes (22):
- AL353698.1
- CCDC3 (coiled-coil domain containing 3)
- CCK (cholecystokinin)
- CNIH3 (cornichon family AMPA receptor auxiliary protein 3)
- EPHA7 (EPH receptor A7)
- FBXL13 (F-box and leucine rich repeat protein 13)
- FBXO47 (F-box protein 47)
- GALNTL6 (polypeptide N-acetylgalactosaminyltransferase like 6)
- GNAO1 (G protein subunit alpha o1)
- ITGA1 (integrin subunit alpha 1)
- KCTD12 (potassium channel tetramerization domain containing 12)
- LINC02875 (long independently transcribed non-coding RNA 2875)
- LYZL4 (lysozyme like 4)
- MN1 (MN1 proto-oncogene, transcriptional regulator)
- PLPP7 (phospholipid phosphatase 7 (inactive))
- RIPK4 (receptor interacting serine/threonine kinase 4)
- SLC6A19 (solute carrier family 6 member 19)
- SLITRK5 (SLIT and NTRK like family member 5)
- SRI (sorcin)
- TRIM42 (tripartite motif containing 42)
- WDFY1 (WD repeat and FYVE domain containing 1)
- ZNF385D (zinc finger protein 385D)

Set: Disorders of other cranial nerves
